Organism: Canis lupus familiaris
Source: Gene Ontology annotations
Aspect: molecular function
Evidence codes: IBA biological aspect of ancestor; IEA electronic annotation

Genes annotated directly (1):
- RSBN1L (round spermatid basic protein 1 like): enables, IBA

Genes annotated directly: enables, IEA (4):
- JMJD1C (jumonji domain containing 1C)
- JMJD6
- KDM1A
- RIOX1 (ribosomal oxygenase 1)

Further genes annotated to more specific terms (26):
- A0A8I3P8X6
- HR
- KDM1B
- KDM2A
- KDM2B
- KDM3A
- KDM3B
- KDM4A
- KDM4B
- KDM4C
- KDM5A
- KDM5B
- KDM5C
- KDM5D
- KDM6A
- KDM6B
- KDM7A
- KDM8
- LOC485121
- PHF2 (PHD finger protein 2)
- PHF8 (PHD finger protein 8)
- RAD23A (RAD23 homolog A, nucleotide excision repair protein)
- RAD23B (RAD23 homolog B, nucleotide excision repair protein)
- RIOX2 (ribosomal oxygenase 2)
- RSBN1 (round spermatid basic protein 1)
- UTY (tetratricopeptide repeat protein)

GO term: protein demethylase activity
Catalysis of the removal of a methyl group from a protein.
Identifier: GO:0140457
Parent terms: is a demethylase activity; is a catalytic activity, acting on a protein
Child terms with annotated genes: histone demethylase activity (30)
